Organism: Candida albicans SC5314
Source: Candida Genome Database phenotype annotations

Genes whose perturbation gives this phenotype (1):
- GAL4 (galactose-responsive transcription factor): null, homozygous diploid, classical genetics PMID:17540568

Phenotype: utilization of carbon source: normal (galactose)
Parent terms: is a utilization of carbon source: normal
